# PAX3

Organism: Homo sapiens
Source: miEAA, miRTarBase mature

microRNAs (21):
hsa-let-7b-5p, hsa-miR-27a-3p, hsa-miR-206, hsa-miR-603, hsa-miR-489-3p, hsa-let-7e-5p, hsa-miR-1287-3p, hsa-miR-3941, hsa-miR-555, hsa-miR-216a-5p, hsa-miR-329-3p, hsa-miR-362-3p, hsa-miR-613, hsa-miR-4801, hsa-miR-4731-3p, hsa-miR-4694-3p, hsa-miR-324-5p, hsa-miR-4268, hsa-miR-27b-3p, hsa-miR-1-3p, hsa-miR-8485
